Therapeutic Target Database, successful target

Drugs by highest clinical status
Approved: Doxapram (stimulator)


Target: Peripheral carotid chemoreceptor (PCC)
